Structure: larval ostial pore
Species: Drosophila melanogaster
Database: Alliance of Genome Resources curated wild-type expression
Description: Opening in the side of the embryonic/larval heart that permits hemolymph to enter the heart for circulation.
Identifier: FBbt:00001677
Parent terms: is a ostial pore; part of larval ostium

Genes expressed here (5):
- Wnt4 (Wnt oncogene analog 4): (embryonic stage 16, RNA in situ) PMID:26994311
- Mef2 (Myocyte enhancer factor 2): (third instar larval stage, immunohistochemistry) PMID:11677052
- phu (phurba tashi): (embryonic stage 16, RNA in situ) PMID:26983369; (embryonic stage 15, RNA in situ) PMID:26994311
- svp (seven up): (larval stage, in situ reporter) PMID:12223408
- wg (wingless): (embryonic stage 16, immunohistochemistry) PMID:26983369; (embryonic stage 15, immunohistochemistry) PMID:26994311
